Organism: Homo sapiens
Source: miEAA, SM2miR mature

microRNAs (1):
- hsa-miR-155-5p

microRNA set: Uric acid
